myelin maintenance
Homo sapiens, Harmonizome dataset GO Biological Process Annotations 2025

The process of preserving the structure and function of mature myelin. This includes maintaining the compact structure of myelin necessary for its electrical insulating characteristics as well as the structure of non-compact regions such as Schmidt-Lantermann clefts and paranodal loops. This does not include processes responsible for maintaining the nodes of Ranvier, which are not part of the myelin sheath. (Gene Ontology, GO_0043217)

Link: http://amigo.geneontology.org/amigo/term/GO:0043217
Set type: biological process
Association: gene-biological process associations from curated gene annotations
Measurement: association by literature curation

Genes (10):
- ABCD1 (ATP binding cassette subfamily D member 1)
- ABCD2 (ATP binding cassette subfamily D member 2)
- CLU (clusterin)
- CXCR4 (C-X-C motif chemokine receptor 4)
- DEGS1 (delta 4-desaturase, sphingolipid 1)
- EPB41L3 (erythrocyte membrane protein band 4.1 like 3)
- MYRF (myelin regulatory factor)
- PRX (periaxin)
- PTEN (phosphatase and tensin homolog)
- SOD1 (superoxide dismutase 1)
